Tree shrew adenovirus 1: curated Gene Ontology annotations
Source: UniProt-GOA
Evidence codes: ISS sequence or structural similarity

symbiont-mediated perturbation of host ubiquitin-like protein modification (biological process, GO:0039648)
- P04885 (E1B 55 kDa protein): involved in, ISS

ubiquitin-like ligase-substrate adaptor activity (molecular function, GO:1990756)
- P04885: enables, ISS

host cell cytoplasm (cellular component, GO:0030430)
- P04885: located in, ISS; is active in, ISS

host cell nucleus (cellular component, GO:0042025)
- POL (DNA polymerase): located in, ISS
- P04885: located in, ISS
